Relations of Homo sapiens KDF1 in MSigDB transcription factor motif sets, through Pathway Commons

KDF1 has its expression controlled by ELF2; ELK1; ETS1; ETS2; ETV4; ETV7; GABPA; GABPB2; SP1; TCF3.